# lncRNA-NUTF2P3-001

Organism: Homo sapiens
Source: miEAA, NPInter mature

microRNAs (1):
hsa-miR-3923
